Organism: Homo sapiens
Source: Orphanet rare diseases and associated genes

Associated genes (1):
- LITAF (lipopolysaccharide induced TNF factor): disease-causing germline mutation(s), PMID:20301384

Disease: Charcot-Marie-Tooth disease type 1C
A rare, autosomal dominant, hereditary, demyelinating motor and sensory neuropathy which may present either as a classic Charcot-Marie-Tooth disease phenotype with distal motor weakness and wasting, gait difficulties, parethesias, decreased vibration and pain sensation, or as a milder, predominantly sensory form with transient paresthesias, decreased sensation and distal pain in upper or lower limbs, without significant motor weakness. Pes cavus is a common feature, and additional symptoms may include hand tremor and decreased or absent deep tendon reflexes.
Identifier: ORPHA:101083
Parent terms: is a Charcot-Marie-Tooth disease type 1
